Disease: oral submucous fibrosis
Species: Mus musculus
Database: Alliance of Genome Resources disease annotations
Description: A mouth disease that is characterized by juxta-epithelial inflammatory reaction and progressive fibrosis of the submucosal tissues.
Identifier: DOID:5773
Synonyms: Oral cavity Submucous Fibrosis; oral submucosal fibrosis; oral submucosal fibrosis, including of tongue; Oral Submucous Fibroses
Parent terms: is a mouth disease
Evidence codes: IEA electronic annotation

Associated genes (15):
- Cyp3a11 (cytochrome P450, family 3, subfamily a, polypeptide 11): marker via orthology, IEA based on CYP3A5 (Hsa)
- Gstm1 (glutathione S-transferase, mu 1): implicated via orthology, IEA based on GSTM1 (Hsa)
- Cyp3a44 (cytochrome P450, family 3, subfamily a, polypeptide 44): marker via orthology, IEA based on CYP3A5 (Hsa)
- Gstm3 (glutathione S-transferase, mu 3): implicated via orthology, IEA based on GSTM1 (Hsa)
- Cyp3a59 (cytochrome P450, family 3, subfamily a, polypeptide 59): marker via orthology, IEA based on CYP3A5 (Hsa)
- Cyp3a16 (cytochrome P450, family 3, subfamily a, polypeptide 16): marker via orthology, IEA based on CYP3A5 (Hsa)
- Tgfb1 (transforming growth factor, beta 1): marker via orthology, IEA based on TGFB1 (Hsa)
- Cyp3a25 (cytochrome P450, family 3, subfamily a, polypeptide 25): marker via orthology, IEA based on CYP3A5 (Hsa)
- Gstm6 (glutathione S-transferase, mu 6): implicated via orthology, IEA based on GSTM1 (Hsa)
- Trp53 (transformation related protein 53): marker via orthology, IEA based on TP53 (Hsa)
- Cyp3a41a (cytochrome P450, family 3, subfamily a, polypeptide 41A): marker via orthology, IEA based on CYP3A5 (Hsa)
- Gstm2 (glutathione S-transferase, mu 2): implicated via orthology, IEA based on GSTM1 (Hsa)
- Cyp3a41b (cytochrome P450, family 3, subfamily a, polypeptide 41B): marker via orthology, IEA based on CYP3A5 (Hsa)
- Cyp3a13 (cytochrome P450, family 3, subfamily a, polypeptide 13): marker via orthology, IEA based on CYP3A5 (Hsa)
- Gstt1 (glutathione S-transferase, theta 1): implicated via orthology, IEA based on GSTT1 (Hsa)
